Congenital heart block
Homo sapiens, Enrichr library DisGeNET

Set type: genes associated with a disease
Resource: https://www.disgenet.org

Genes (15):
- ARFGEF1 (ARF guanine nucleotide exchange factor 1)
- ARID2 (AT-rich interaction domain 2)
- CALR (calreticulin)
- CUX1 (cut like homeobox 1)
- ERV3-1 (endogenous retrovirus group 3 member 1, envelope)
- HLA-DRB1 (major histocompatibility complex, class II, DR beta 1)
- HTR4 (5-hydroxytryptamine receptor 4)
- PLG (plasminogen)
- RBM45 (RNA binding motif protein 45)
- RO60 (Ro60, Y RNA binding protein)
- SPTAN1 (spectrin alpha, non-erythrocytic 1)
- SSB (small RNA binding exonuclease protection factor La)
- TGFB1 (transforming growth factor beta 1)
- TNF (tumor necrosis factor)
- TRIM21 (tripartite motif containing 21)
